Organism: Homo sapiens
Source: BloodGen3 blood transcription modules
Method: co-expression across 16 blood transcriptome conditions

Genes (16):
- IRF5 (interferon regulatory factor 5)
- TTC9C (tetratricopeptide repeat domain 9C)
- ZNF280D (zinc finger protein 280D)
- SUPT3H (SPT3 homolog, SAGA and STAGA complex component)
- CENPS (centromere protein S)
- MED27 (mediator complex subunit 27)
- SYT15 (synaptotagmin 15)
- IPO5 (importin 5)
- ATP1B2 (ATPase Na+/K+ transporting subunit beta 2)
- DHCR7 (7-dehydrocholesterol reductase)
- SLC43A3 (solute carrier family 43 member 3)
- HLA-DRB6 (major histocompatibility complex, class II, DR beta 6 (pseudogene))
- GRM2 (glutamate metabotropic receptor 2)
- MED8 (mediator complex subunit 8)
- CSE1L (chromosome segregation 1 like)
- TES (testin LIM domain protein)

Module: M15.112
Module aggregate: A26
